Organism: Homo sapiens
Source: Alliance of Genome Resources disease annotations
Evidence codes: IAGP association of genotype and phenotype

Associated genes (1):
- JPH2 (junctophilin 2): implicated, IAGP

Disease: hypertrophic cardiomyopathy 17
A familial hypertrophic cardiomyopathy that has material basis in heterozygous mutation in the junctophilin gene (JPH2) on chromosome 20q12.
Identifier: DOID:0110323
Synonyms: cardiomyopathy familial hypertrophic 17; CMH17
Parent terms: is a familial hypertrophic cardiomyopathy
